phosphatidylinositol 3-kinase inhibitor activity
Caenorhabditis elegans, Gene Ontology annotations

Binds to and decreases the activity of a phosphatidylinositol 3-kinase (PI3K).

Identifier: GO:0141039
Parent terms: is a phosphatidylinositol 3-kinase regulator activity
Aspect: molecular function
Evidence codes: IEA electronic annotation; ISS sequence or structural similarity

Genes annotated directly (2):
- sorf-1 (Suppressor of organelle fusion 1): enables, IEA; ISS
- sorf-2 (Suppressor of organelle fusion 2): enables, ISS
